Organism: Homo sapiens
Source: TFLink, small- and large-scale evidence

Targets (3):
- HERC2 (HECT and RLD domain containing E3 ubiquitin protein ligase 2)
- OCA2 (OCA2 melanosomal transmembrane protein)
- SERPINE1 (serpin family E member 1)

Transcription factor: HLTF (helicase like transcription factor)
